Nef-mediated CD4 downregulation
Homo sapiens, Enrichr library BioPlanet 2019

Set type: genes taking part in a curated pathway
Resource: https://tripod.nih.gov/bioplanet/

Genes (9):
- AP2A2 (adaptor related protein complex 2 subunit alpha 2)
- CD4 (CD4 molecule)
- AP2A1 (adaptor related protein complex 2 subunit alpha 1)
- AP2B1 (adaptor related protein complex 2 subunit beta 1)
- ATP6V1H (ATPase H+ transporting V1 subunit H)
- AP2M1 (adaptor related protein complex 2 subunit mu 1)
- AP2S1 (adaptor related protein complex 2 subunit sigma 1)
- ARF1 (ARF GTPase 1)
- LCK (LCK proto-oncogene, Src family tyrosine kinase)
